positive regulation of adenylate cyclase-activating adrenergic receptor signaling pathway
Sus scrofa, Gene Ontology annotations

Any process that activates or increases the frequency, rate or extent of the adenylate cyclase-activating adrenergic receptor protein signaling pathway. An adrenergic receptor signaling pathway is the series of molecular signals generated as a consequence of an adrenergic receptor binding to one of its physiological ligands.

Identifier: GO:0071879
Synonyms: positive regulation of adrenergic receptor signalling pathway
Parent terms: is a positive regulation of G protein-coupled receptor signaling pathway
Regulates: positively regulates adrenergic receptor signaling pathway
Aspect: biological process
Evidence codes: IEA electronic annotation

Genes annotated directly (1):
- GSK3A (glycogen synthase kinase 3 alpha): involved in, IEA
